Organism: Mus musculus
Source: Mouse Genome Informatics, Mammalian Phenotype annotations of single-gene genotypes

Genes whose perturbation gives this phenotype (112):
- Trp53bp1 (transformation related protein 53 binding protein 1): Trp53bp1<tm1Jc>/Trp53bp1<tm1Jc> PMID:12640136
- Fasl (Fas ligand): Fasl<del1Hong>/Fasl<del1Hong> PMID:16935260
- Mcm4 (minichromosome maintenance complex component 4): Mcm4<chaos3>/Mcm4<chaos3> PMID:20838603
- Rnf8 (ring finger protein 8): Rnf8<Gt(RRR260)Byg>/Rnf8<Gt(RRR260)Byg> PMID:20385750; Rnf8<Gt(AS0574)Wtsi>/Rnf8<Gt(AS0574)Wtsi> PMID:20385750
- Ski (ski proto-oncogene): Ski<tm1Cco>/Ski<+> PMID:11781823
- Ikzf1 (IKAROS family zinc finger 1): Ikzf1<tm1.1(Pax5)Mbu>/Ikzf1<+> PMID:16968900; Ikzf1<tm2.1Smale>/Ikzf1<tm2.1Smale> PMID:24013668
- Anxa7 (annexin A7): Anxa7<tm1Pll>/Anxa7<+> PMID:14608035
- Brip1 (BRCA1 interacting protein C-terminal helicase 1): Brip1<Gt(RRI409)Byg>/Brip1<Gt(RRI409)Byg> PMID:26637282
- Msh2 (mutS homolog 2): Msh2<tm1Mak>/Msh2<tm1Mak> PMID:7550317; Msh2<tm1Wed>/Msh2<tm1Wed> PMID:14568978; Msh2<tm1Wed>/Msh2<tm1Wed> PMID:14744764; 5 more
- Tpx2 (TPX2, microtubule-associated): Tpx2<Gt(D028B03)Wrst>/Tpx2<+> PMID:22266221
- Becn1 (beclin 1, autophagy related): Becn1<tm1Blev>/Becn1<+> PMID:14638851
- Eaf2 (ELL associated factor 2): Eaf2<tm1Zhow>/Eaf2<+> PMID:17873910
- Robo1 (roundabout guidance receptor 1): Robo1<tm1Phr>/Robo1<+> PMID:15374951
- Tsil (thymus specific insertion locus): Tsil<Tg(Myc)12ALvn>/Tsil<+> PMID:8786139
- Trp53bp2 (transformation related protein 53 binding protein 2): Trp53bp2<tm1Xlu>/Trp53bp2<+> PMID:16702401
- Dna2 (DNA replication helicase/nuclease 2): Dna2<tm1.1Lzhg>/Dna2<+> PMID:23604072
- Atad5 (ATPase family, AAA domain containing 5): Atad5<Gt(RRF055)Byg>/Atad5<+> PMID:21901109
- Rad50 (RAD50 double strand break repair protein): Rad50<tm1Jpt>/Rad50<tm2Jpt> PMID:16357220; Rad50<tm2Jpt>/Rad50<tm2Jpt> PMID:16357220
- Apex1 (apurinic/apyrimidinic endonuclease 1): Apex1<tm1Ecf>/Apex1<+> PMID:11454706
- Pole4 (polymerase (DNA-directed), epsilon 4 (p12 subunit)): Pole4<tm1(KOMP)Vlcg>/Pole4<tm1(KOMP)Vlcg> PMID:29754823
- Terc (telomerase RNA component): Terc<tm1Rdp>/Terc<tm1Rdp> PMID:17785530
- Tgfbi (transforming growth factor, beta induced): Tgfbi<tm1Zhao>/Tgfbi<tm1Zhao> PMID:19117985
- Pole (polymerase (DNA directed), epsilon): Pole<tm1.1Bdp>/Pole<tm1.1Bdp> PMID:19805137
- Bub1b (BUB1B, mitotic checkpoint serine/threonine kinase): Bub1b<tm1.1Hsl>/Bub1b<+> PMID:23878276
- Irf1 (interferon regulatory factor 1): Irf1<tm1Mak>/Irf1<tm1Mak> PMID:15240709
- Srpx (sushi-repeat-containing protein): Srpx<tm1Hzi>/Srpx<tm1Hzi> PMID:17088259; Srpx<tm1Hzi>/Srpx<+> PMID:17088259
- Fbxo4 (F-box protein 4): Fbxo4<tm1.1Jadi>/Fbxo4<+> PMID:21911473; Fbxo4<tm1.1Jadi>/Fbxo4<tm1.1Jadi> PMID:21911473
- Hephl1 (hephaestin-like 1): Hephl1<cw>/Hephl1<cw> PMID:6092692
- Slc33a1 (solute carrier family 33 (acetyl-CoA transporter), member 1): Slc33a1<tm1.1Lpu>/Slc33a1<+> PMID:24828632
- Atm (ataxia telangiectasia mutated): Atm<tm1Pmc>/Atm<tm1Pmc> PMID:9582124; Atm<tm1Mfl>/Atm<+> PMID:12195425
- Pml (promyelocytic leukemia): Pml<tm1Ppp>/Pml<tm1Ppp> PMID:9488655
- Fdxr (ferredoxin reductase): Fdxr<tm1Xch>/Fdxr<+> PMID:28747430
- Rassf1 (Ras association (RalGDS/AF-6) domain family member 1): Rassf1<tm1.2Brd>/Rassf1<tm1.2Brd> PMID:16135822
- Myh14 (myosin, heavy polypeptide 14): Myh14<tm2Rsad>/Myh14<tm2Rsad>; Myh14<tm2Rsad>/Myh14<+>
- Tnk1 (tyrosine kinase, non-receptor, 1): Tnk1<tm1Sksuf>/Tnk1<tm1Sksuf> PMID:18974114; Tnk1<tm1Sksuf>/Tnk1<+> PMID:18974114
- Trp73 (transformation related protein 73): Trp73<tm1Mak>/Trp73<tm1Mak> PMID:18805989; Trp73<tm1Mak>/Trp73<+> PMID:18805989
- Bap1 (Brca1 associated protein 1): Bap1<em3Test>/Bap1<+> PMID:26896281
- Rbbp8 (retinoblastoma binding protein 8, endonuclease): Rbbp8<tm1Whl>/Rbbp8<+> PMID:15831459
- Bub1 (BUB1, mitotic checkpoint serine/threonine kinase): Bub1<tm1.1Jvd>/Bub1<tm2Jvd> PMID:17938250
- Tmprss11d (transmembrane protease, serine 11d): Tmprss11d<tm1Bug>/Tmprss11d<tm1Bug> PMID:21853097
- Abraxas1 (BRCA1 A complex subunit): Abraxas1<tm1.1Bwng>/Abraxas1<tm1.1Bwng> PMID:25066119; Abraxas1<tm1.1Bwng>/Abraxas1<+> PMID:25066119
- Gpx7 (glutathione peroxidase 7): Gpx7<tm1Whle>/Gpx7<tm1Whle> PMID:23123197
- Hic1 (hypermethylated in cancer 1): Hic1<tm1Sbb>/Hic1<+> PMID:12539045
- Pten (phosphatase and tensin homolog): Pten<tm1Mak>/Pten<+> PMID:10910075; Pten<tm1Rps>/Pten<+> PMID:9990064; Pten<tm1Mak>/Pten<+> PMID:15492213; 4 more
- Dclre1a (DNA cross-link repair 1A): Dclre1a<tm1Rleg>/Dclre1a<tm1Rleg> PMID:16260620; Dclre1a<tm1Rleg>/Dclre1a<+> PMID:16260620
- Blm (Bloom syndrome, RecQ like helicase): Blm<tm1Ches>/Blm<tm3Brd> PMID:14642567; Blm<tm3Brd>/Blm<tm3Brd> PMID:11101838
- Sod2 (superoxide dismutase 2, mitochondrial): Sod2<tm1Cje>/Sod2<+> PMID:14679299
- Ifng (interferon gamma): Ifng<tm1Ts>/Ifng<tm1Ts> PMID:12093877
- Prdm2 (PR domain containing 2, with ZNF domain): Prdm2<tm1Shg>/Prdm2<tm1Shg> PMID:11544182; Prdm2<tm1Shg>/Prdm2<+> PMID:11544182
- Mlh1 (mutL homolog 1): Mlh1<tm1Rak>/Mlh1<tm1Rak> PMID:10096563; Mlh1<tm1Lisk>/Mlh1<tm1Lisk> PMID:8673133; Mlh1<tm1Rak>/Mlh1<tm1Rak> PMID:18337503; 4 more
- Rpa1 (replication protein A1): Rpa1<tm1Wed>/Rpa1<+> PMID:15965476
- Rint1 (RAD50 interactor 1): Rint1<tm1Whl>/Rint1<+> PMID:17470549
- Ncoa3 (nuclear receptor coactivator 3): Ncoa3<tm1Jxu>/Ncoa3<tm1Jxu> PMID:16675958
- Igh (immunoglobulin heavy chain complex): Igh<tm1(PAX5)Mbu>/Igh<tm1(PAX5)Mbu> PMID:16968900; Igh<tm1(PAX5)Mbu>/Igh<+> PMID:16968900
- Recql4 (RecQ protein-like 4): Recql4<tm1Glu>/Recql4<tm1Glu> PMID:15703196
- Uimc1 (ubiquitin interaction motif containing 1): Uimc1<tm1.2Amj>/Uimc1<tm1.2Amj> PMID:22896338
- Rb1 (RB transcriptional corepressor 1): Rb1<tm3Fad>/Rb1<tm3Fad> PMID:27889452
- Prf1 (perforin 1 (pore forming protein)): Prf1<tm1Sdz>/Prf1<tm1Sdz> PMID:12093877
- Igh-V (immunoglobulin heavy chain variable region): Igh-V<tm1(Igh-Vx24)Hmb>/Igh-V<tm1(Igh-Vx24)Hmb> PMID:10210326
- E2f1 (E2F transcription factor 1): E2f1<tm1Njd>/E2f1<tm1Njd> PMID:8653789
- Lzts1 (leucine zipper, putative tumor suppressor 1): Lzts1<tm1Cro>/Lzts1<+> PMID:17349584; Lzts1<tm1Cro>/Lzts1<tm1Cro> PMID:17349584
- Fhit (fragile histidine triad gene): Fhit<tm1Tko>/Fhit<tm1Tko> PMID:15467769; Fhit<tm1Tko>/Fhit<+> PMID:15467769
- Per2 (period circadian clock 2): Per2<tm1Brd>/Per2<tm1Brd> PMID:12372299
- Trp53 (transformation related protein 53): Trp53<tm1Brd>/Trp53<tm1Brd> PMID:9861017; Trp53<tm1Brd>/Trp53<tm1Brd> PMID:1552940; Trp53<tm1Brd>/Trp53<+> PMID:11780111; 19 more
- Irf8 (interferon regulatory factor 8): Irf8<tm1Hor>/Irf8<tm1Hor> PMID:8861914
- Ssbp2 (single-stranded DNA binding protein 2): Ssbp2<tm1Lana>/Ssbp2<tm1Lana> PMID:20348955
- Nme1 (NME/NM23 nucleoside diphosphate kinase 1): Nme1<tm1Jyd>/Nme1<tm1Jyd> PMID:12848338
- Rcbtb2 (regulator of chromosome condensation (RCC1) and BTB (POZ) domain containing protein 2): Rcbtb2<tm1.1Xyw>/Rcbtb2<tm1.1Xyw> PMID:26291700; Rcbtb2<tm1.1Xyw>/Rcbtb2<+> PMID:26291700
- Nf2 (neurofibromin 2): Nf2<tm1Tyj>/Nf2<+> PMID:9553042
- Plk1 (polo like kinase 1): Plk1<Gt(RRR358)Byg>/Plk1<+> PMID:18794363
- Mcm3 (minichromosome maintenance complex component 3): Mcm3<tm1.1Geno>/Mcm3<+> PMID:26456157; Mcm3<tm1.2Geno>/Mcm3<+> PMID:26456157
- Pms2 (PMS1 homolog2, mismatch repair system component): Pms2<tm1Lisk>/Pms2<tm1Lisk> PMID:7628019; Pms2<tm1.1Wed>/Pms2<tm1.1Wed> PMID:20624957; Pms2<tm1Lisk>/Pms2<tm1Lisk> PMID:17785530
- Cul9 (cullin 9): Cul9<tm1.2Yxi>/Cul9<+> PMID:21487039; Cul9<tm1.2Yxi>/Cul9<tm1.2Yxi> PMID:21487039
- Abraxas2 (BRISC complex subunit): Abraxas2<tm1.2Bwng>/Abraxas2<+> PMID:28860160; Abraxas2<tm1.2Bwng>/Abraxas2<tm1.2Bwng> PMID:28860160
- Mus81 (MUS81 structure-specific endonuclease subunit): Mus81<tm1Raz>/Mus81<tm1Raz> PMID:15205536; Mus81<tm1Raz>/Mus81<+> PMID:15205536
- S100a4 (S100 calcium binding protein A4): S100a4<tm1Amba>/S100a4<tm1Amba> PMID:15116098
- Aurka (aurora kinase A): Aurka<Gt(XQ0149)Wtsi>/Aurka<+> PMID:18801727
- Sptbn1 (spectrin beta, non-erythrocytic 1): Sptbn1<tm1Mish>/Sptbn1<+> PMID:20739274
- Tusc2 (tumor suppressor 2, mitochondrial calcium regulator): Tusc2<tm1Avi>/Tusc2<tm1Avi> PMID:17318811; Tusc2<tm1Avi>/Tusc2<+> PMID:17318811
- Flcn (folliculin): Flcn<Gt(RRX115)Byg>/Flcn<+> PMID:19234517
- Bad (BCL2-associated agonist of cell death): Bad<tm1Sjk>/Bad<tm1Sjk> PMID:12876200
- Msh6 (mutS homolog 6): Msh6<tm1Rak>/Msh6<tm1Rak> PMID:9390556; Msh6<tm1Wed>/Msh6<tm1Wed> PMID:15324697; Msh6<tm1Wed>/Msh6<+> PMID:15324697; 1 more
- Usp44 (ubiquitin specific peptidase 44): Usp44<tm1.2Pjgl>/Usp44<tm1.2Pjgl> PMID:23187126
- Pinx1 (PIN2/TERF1 interacting, telomerase inhibitor 1): Pinx1<tm1.1Kplu>/Pinx1<+> PMID:21436583
- Lpo (lactoperoxidase): Lpo<em1Zlu>/Lpo<em1Zlu> PMID:34127712
- Nbn (nibrin): Nbn<tm1Zqw>/Nbn<+> PMID:14612522
- Bin3 (bridging integrator 3): Bin3<tm1Gcp>/Bin3<tm1Gcp> PMID:18339847
- Mdm2 (MDM2 proto-oncogene): Mdm2<tm3.1Glo>/Mdm2<tm3.1Glo> PMID:20832750
- Exo1 (exonuclease 1): Exo1<tm1Wed>/Exo1<tm1Wed> PMID:12629043; Exo1<tm2Wed>/Exo1<tm2Wed> PMID:23754438; Exo1<tm3.1Wed>/Exo1<tm3.1Wed> PMID:23754438
- Chd2 (chromodomain helicase DNA binding protein 2): Chd2<Gt(RRBO46)Byg>/Chd2<+> PMID:19137022
- Pold1 (polymerase (DNA directed), delta 1, catalytic subunit): Pold1<tm1Bdp>/Pold1<tm1Bdp> PMID:11385474; Pold1<tm1.1Bdp>/Pold1<tm1.1Bdp> PMID:19805137
- Ptch1 (patched 1): Ptch1<tm1Mps>/Ptch1<+> PMID:19147535
- Kras (Kras proto-oncogene, GTPase): Kras<tm2Tyj>/Kras<+> PMID:17486075
- Met (met proto-oncogene, receptor tyrosine kinase): Met<tm1Gvw>/Met<+> PMID:15557554; Met<tm2Gvw>/Met<+> PMID:15557554; Met<tm4Gvw>/Met<+> PMID:15557554
- Trim37 (tripartite motif-containing 37): Trim37<Gt(RRO307)Byg>/Trim37<Gt(RRO307)Byg> PMID:27044324
- Smurf2 (SMAD specific E3 ubiquitin protein ligase 2): Smurf2<Gt(RRA098)Byg>/Smurf2<Gt(RRA098)Byg> PMID:22552287; Smurf2<Gt(RRA098)Byg>/Smurf2<+> PMID:22552287
- Ppp5c (protein phosphatase 5, catalytic subunit): Ppp5c<tm1a(EUCOMM)Wtsi>/Ppp5c<tm1a(EUCOMM)Wtsi> PMID:24652767
- Brca2 (breast cancer 2, early onset): Brca2<tm1Hst>/Brca2<tm1Hst> PMID:12619154
- Rbm38 (RNA binding motif protein 38): Rbm38<tm1.1Xch>/Rbm38<tm1.1Xch> PMID:25512531
- Cdkn2a (cyclin dependent kinase inhibitor 2A): Cdkn2a<tm1Cjs>/Cdkn2a<tm1Cjs> PMID:9393858; Cdkn2a<tm1(GFP)Cjs>/Cdkn2a<tm1(GFP)Cjs> PMID:14665695; Cdkn2a<tm1Rdp>/Cdkn2a<tm1Rdp> PMID:14724566; 2 more
- Brca1 (breast cancer 1, early onset): Brca1<tm3Cxd>/Brca1<tm3Cxd> PMID:15485917; Brca1<tm5.1Cxd>/Brca1<tm5.1Cxd> PMID:19996295
- Nsmce2 (NSE2/MMS21 homolog, SMC5-SMC6 complex SUMO ligase): Nsmce2<Gt(AA0032)Wtsi>/Nsmce2<+> PMID:26443207
- Sav1 (salvador family WW domain containing 1): Sav1<tm1Dlim>/Sav1<+> PMID:20404163
- Chfr (checkpoint with forkhead and ring finger domains): Chfr<tm1Jc>/Chfr<tm1Jc> PMID:15793587; Chfr<tm1Jc>/Chfr<+> PMID:15793587
- Klf14 (Kruppel-like transcription factor 14): Klf14<em1Cgw>/Klf14<em1Cgw> PMID:26439168
- Stag1 (STAG1 cohesin complex component): Stag1<Gt(P099A04)Wrst>/Stag1<+> PMID:22415365
- Cdc20 (cell division cycle 20): Cdc20<tm1.1Pzg>/Cdc20<+> PMID:19528295
- Trim62 (tripartite motif-containing 62): Trim62<tm1Akil>/Trim62<tm1Akil> PMID:23838884; Trim62<tm1Akil>/Trim62<+> PMID:23838884
- Lig1 (ligase I, DNA, ATP-dependent): Lig1<tm3Dwm>/Lig1<tm3Dwm> PMID:12124343
- Smg1 (SMG1 nonsense mediated mRNA decay associated PI3K related kinase): Smg1<Gt(AG0297)Wtsi>/Smg1<+> PMID:23277562
- Nf1 (neurofibromin 1): Nf1<tm1Tyj>/Nf1<+> PMID:7920653
- Prdx1 (peroxiredoxin 1): Prdx1<tm1Rave>/Prdx1<tm1Rave> PMID:12891360; Prdx1<tm1Rave>/Prdx1<+> PMID:12891360

Further genes annotated to more specific terms (62):
- Lig4 (ligase IV, DNA, ATP-dependent)
- Zfp871 (zinc finger protein 871)
- Polg (polymerase (DNA directed), gamma)
- Ing2 (inhibitor of growth family, member 2)
- Bmf (BCL2 modifying factor)
- Thim (thymoma insertional mutation)
- Ighm (immunoglobulin heavy constant mu)
- Stk4 (serine/threonine kinase 4)
- Epm2a (epilepsy, progressive myoclonic epilepsy, type 2 gene alpha)
- S1pr2 (sphingosine-1-phosphate receptor 2)
- Kmt2a (lysine (K)-specific methyltransferase 2A)
- Mtf1 (metal response element binding transcription factor 1)
- Mgmt (O-6-methylguanine-DNA methyltransferase)
- Crebbp (CREB binding protein)
- Igha (immunoglobulin heavy constant alpha)
- Zeb1 (zinc finger E-box binding homeobox 1)
- Egr1 (early growth response 1)
- Runx1 (runt related transcription factor 1)
- Mtss1 (MTSS I-BAR domain containing 1)
- Flt3 (FMS-like tyrosine kinase 3)
- Tcf3 (transcription factor 3)
- Pdcd4 (programmed cell death 4)
- Tlr7 (toll-like receptor 7)
- Suz12 (SUZ12 polycomb repressive complex 2 subunit)
- Mirc30
- Sirt2 (sirtuin 2)
- Skil (SKI-like proto-oncogene)
- Dkc1 (dyskeratosis congenita 1, dyskerin)
- Suv39h1 (suppressor of variegation 3-9 1)
- Ndrg2 (N-myc downstream regulated gene 2)
- Bcl2 (B cell leukemia/lymphoma 2)
- Stk38 (serine/threonine kinase 38)
- Fen1 (flap structure specific endonuclease 1)
- Suv39h2 (suppressor of variegation 3-9 2)
- Trp63 (transformation related protein 63)
- Spi1 (Spi-1 proto-oncogene)
- Mtus1 (mitochondrial tumor suppressor 1)
- Inpp5d (inositol polyphosphate-5-phosphatase D)
- Cdkn1a (cyclin dependent kinase inhibitor 1A)
- Hat1 (histone aminotransferase 1)
- Xrcc6 (X-ray repair cross complementing 6)
- Tbrg1 (transforming growth factor beta regulated gene 1)
- Zfp14 (zinc finger protein 14)
- Ung (uracil DNA glycosylase)
- Rarres1 (retinoic acid receptor responder (tazarotene induced) 1)
- Rgsc142
- Ing1 (inhibitor of growth family, member 1)
- Ikzf3 (IKAROS family zinc finger 3)
- Myc (Myc proto-oncogene, bHLH transcription factor)
- H2ax (H2A.X variant histone)
- Cop1 (COP1, E3 ubiquitin ligase)
- Cdkn2c (cyclin dependent kinase inhibitor 2C)
- Hmga1 (high mobility group AT-hook 1)
- Aire (autoimmune regulator)
- Pcbp4 (poly(rC) binding protein 4)
- Wwox (WW domain-containing oxidoreductase)
- Prkdc (protein kinase, DNA activated, catalytic polypeptide)
- Mir146 (microRNA 146)
- Rc3h1 (RING CCCH (C3H) domains 1)
- Slc29a3 (solute carrier family 29 (nucleoside transporters), member 3)
- Hace1 (HECT domain and ankyrin repeat containing, E3 ubiquitin protein ligase 1)
- Rassf5 (Ras association (RalGDS/AF-6) domain family member 5)

Phenotype: increased lymphoma incidence
greater than the expected number of neoplasms characterized by a proliferation of malignant lymphocytes in lymphoid tissue in a specific population in a given time period
Identifier: MP:0012431
Synonyms: increased lymphsarcoma incidence
Parent terms: is a increased classified tumor incidence; is a increased hemolymphoid system tumor incidence
Child terms with annotated genes: increased B cell derived lymphoma incidence (62); increased T cell derived lymphoma incidence (57); increased histiocytic sarcoma incidence (26)
